Organism: Mus musculus
Source: Mouse Genome Informatics, Mammalian Phenotype annotations of single-gene genotypes

Genes whose perturbation gives this phenotype (4):
- Foxn1 (forkhead box N1): Foxn1<tm1Nrm>/Foxn1<tm1Nrm> PMID:14528302
- Map3k14 (mitogen-activated protein kinase kinase kinase 14): Map3k14<aly>/Map3k14<aly> PMID:17986312
- Prkdc (protein kinase, DNA activated, catalytic polypeptide): Prkdc<scid>/Prkdc<scid> PMID:6823332; Prkdc<scid>/Prkdc<scid> PMID:7995938; Prkdc<scid>/Prkdc<scid> PMID:8806787
- Runx1 (runt related transcription factor 1): Runx1<tm1Yg>/Runx1<tm1Yg> PMID:17626615

Phenotype: thymus cyst
presence of one or more fluid-filled spaces lined by epithelium within the thymus
Identifier: MP:0014130
Synonyms: cystic thymus; thymic cyst; thymic cysts; thymus cysts
Parent terms: is a abnormal thymus morphology; is a abnormal cyst
